Structure: antennal segment 2 microchaeta
Species: Drosophila melanogaster
Database: Alliance of Genome Resources curated wild-type expression
Description: Bristles of antennal segment 2. There are around 25 of these.
Identifier: FBbt:00100022
Parent terms: is a microchaeta; is a antennal segment 2 sense organ; is a adult antennal bristle

Genes expressed here (1):
- dsx (doublesex): (adult stage, in situ reporter) PMID:20454565
